Organism: Homo sapiens
Source: Harmonizome dataset GWASdb SNP-Disease Associations
Set type: disease
Association: gene-disease associations by manual GWAS curation
Measurement: genetic association by data aggregation from genome-wide association and other genetic association studies

Genes (204):
HK1, FN3KRP, TMPRSS6, GCK, HFE, ABCB11, PRKAG2, PRKCE, CDKAL1, ANK1, G6PC2, MYO9B, SPTA1, ATP11AUN, CRIPT, YKT6, MPST, SLC30A8, ATP6V1E2, TCF7L2, CMTM8, SMAD1, SULT1C5P, HPCAL1, ALX4,
IFTAP, MAEL, UBN1, LOC643339, PPL, EPAS1, PSD3, OCA2, PNMA2, HGF, PDGFRL, PIGF, SDHAP3, GYPC, OLAH, UNC13A, CAMKMT, GRXCR1, CAB39L, GALNS, TCF7L1, ASPDH, CACNA1C, WDR7, NUP35,
NFASC, PARVB, PRDM16, BABAM2, CEP128, BANK1, ADH4, UNQ6494, CSF3R, FSTL4, ARHGAP15, PALLD, CHADL, OTULIN, NOSTRIN, AGAP1, L3MBTL2, PACRG, CSMD1, RBFOX1, RGS21, DUSP19, ASB2, DMRT1, MBNL2,
PCCA, DLG2, MYO3B, LOC339529, PHTF2, CD200R1, EXT2, CLVS1, GRIK2, PPFIBP2, WNT3, TRHDE, CWC22, OTX2-AS1, CRTAC1, MYRIP, NRG3, DAO, MDGA2, OSBPL6, ZNF652, MECOM, SERGEF, GLDC, SULT1C4,
USH2A, RETREG1, CASP3, NELL1, ACVR1B, OR2L13, IGF2BP3, TAFA5, NBEA, PTPRD, CLSTN2, TNIK, OTOG, SLC16A9, NRIP1, DPYSL2, EPHA7, LHPP, CFAP251, NPM2, ARSB, KCNQ3, FAM171A1, GLYR1, AVL9,
EP300, CTBP2, HDAC4, DGKB, THSD4, ATP6V1B2, LINC00578, ENTPD3, CEP63, ANO6, FBLN2, ASTN2, GPC6, FRMD4A, LOC100507424, NRXN1, ATXN8OS, ADH7, PIGB, DUOXA1, CCDC138, IQSEC3, HACE1, ABCB1, CTNNA2,
IGF1R, DUOX2, FSTL5, OSBPL5, GSDMC, LTA, GLIS3, MAP7, KDM4B, ZNF804B, NT5DC3, CDCP1, TMEM132D, GABBR2, PDE4D, UBTD1, DAGLB, RAB27A, DEPDC1B, KCNH5, SLC45A2, CRPPA, NFATC4, ARL15, SOCS5,
MINDY4, FREM2, RPL34, PDE7B, FAT3, ITPR2, FAM161A, DTX3L, CFH, FGFR2, URB1, C5, B3GAT2, ADRA1A, SLC4A7, RANGAP1, NUDT3, PHF21B, RYR2, WHRN, TLL1, ASRGL1, SORD, SGCD, CDH22,
TRAPPC9, POU2F3, MOV10L1, CCT4

Set: normocytic anemia
Link: http://jjwanglab.org/gwasdb/gwasdb2/gwasdb2/go_trait/DOID:720
